PMC3578033 F2
Homo sapiens, Enrichr library PFOCR Pathways 2023

Study: PMC3578033
Set type: genes read from a pathway figure of a published paper
Resource: https://pfocr.wikipathways.org/

Genes (9):
- PGF (placental growth factor)
- ACSL1 (acyl-CoA synthetase long chain family member 1)
- PGD (phosphogluconate dehydrogenase)
- LOX (lysyl oxidase)
- AKAP10 (A-kinase anchoring protein 10)
- AKAP11 (A-kinase anchoring protein 11)
- PC (pyruvate carboxylase)
- AKAP8 (A-kinase anchoring protein 8)
- PCX
